exocyst localization
Drosophila melanogaster, Gene Ontology annotations

Any process in which an exocyst is transported to, or maintained in, a specific location. An exocyst is a protein complex peripherally associated with the plasma membrane that determines where vesicles dock and fuse.

Identifier: GO:0051601
Synonyms: establishment and maintenance of exocyst localization; exocyst localisation
Parent terms: is a protein-containing complex localization
Aspect: biological process
Evidence codes: IMP mutant phenotype

Genes annotated directly (2):
- aPKC (atypical protein kinase C): involved in, IMP PMID:24607370
- Cdc42 (Cell division cycle 42): involved in, IMP PMID:24607370
